18277965-Table6
Homo sapiens, Harmonizome dataset GeneSigDB Published Gene Signatures

Study: PMID:18277965
Link: http://genesigdb.org/genesigdb/signaturedetail.jsp?signatureId=18277965-Table6
Set type: PubMedID
Association: gene-PubMedID associations by PubMedID of publication reporting gene signature
Measurement: association by data aggregation

Genes (36):
ADM ARID4B ASH1L BMAL1 C1RL C1S C3AR1 CCT3 CD14 CD163 CD4 CDKN1B CDO1 DTX4 GNPAT IFITM1 IQGAP3 IRF7 LBR LDHA MRPL55 MS4A4A MS4A6A MS4A7 NAXE
NEK2 PYGO2 SAA1 SAA4 SCAMP3 SERPING1 SMPD1 SMYD2 TBCE TRIM22 UBE2L6
